Organism: Caenorhabditis elegans
Source: Alliance of Genome Resources disease annotations
Evidence codes: IMP mutant phenotype

Associated genes (1):
- pyr-1 (Glutamine-dependent carbamoyl-phosphate synthase): implicated, IMP (cu8) PMID:20148972

Disease: carbamoyl phosphate synthetase I deficiency disease
A urea cycle disorder that involves accumulation of ammonia in the blood.
Identifier: DOID:9280
Synonyms: Carbamoyl Phosphate Synthase (Ammonia) Deficiency Disease; carbamoyl phosphate synthase 1 deficiency; carbamoyl phosphate synthase 1 deficiency disease; Carbamoyl Phosphate Synthase 1 Deficiency Disease (Ornithine Carbamoyl Phosphate Deficiency); CARBAMOYL-PHOSPHATE SYNTHASE I DEFICIENCY; Carbamoyl-Phosphate Synthase I Deficiency Disease (Ornithine Carbamoyl Phosphate Deficiency)
Parent terms: is a autosomal recessive disease; is a mitochondrial metabolism disease; is a urea cycle disorder
